# H3K4me3_iPS DF 19.11 (part 1 of 3)

Organism: Homo sapiens
Source: Harmonizome dataset Roadmap Epigenomics Histone Modification Site Profiles
Set type: histone modification site profile
Association: gene-histone modification site profile associations by modification of histone near gene in cell or tissue
Measurement: histone DNA-binding by ChIP-seq

Genes (7843):
TAPT1, HNRNPDL, IL1RAP, MPPE1, MANBAL, RFC1, TSPYL3, CTNNA1, RHBDL2, LPP-AS2, DNASE1L1, MIR3656, PRKRIP1, FLI1, RADIL, TFDP1, TAF1D, LOC220729, NOVA1, ANGPTL4, NCAPG, HERC3, APCDD1L, ACOXL, LCLAT1,
RAB31, TMEM268, BSCL2, TASOR, KIF15, TCF12, MRPL21, SMAD3, TMEM168, RHBDD1, LRP6, SEPTIN5, ZNF707, MBD5, TMED10, ISY1, PPP4R1, FRMPD1, MACO1, C19orf25, PLEKHJ1, NEU1, HSPA2, RAD51AP1, TRIAP1,
ZNF517, RBAK, STX2, CTAGE7P, APCDD1, H2BC21, PDK3, SLC25A6, HDAC11, SDF2, EFCAB10, RAB2B, RUNDC3A, PLPPR3, CAND2, BBLN, PYGO2, TERT, PHF19, QTRT2, EIF4E1B, LTA4H, ARFGAP3, TAMM41, ST13,
KCNH7, CBX7, KDM7A, MIF4GD, ZNF767P, ZNF488, OPN3, DYDC2, HMGXB3, NRK, KIFAP3, KCTD11, PPP2R1B, ALDH3A2, NFIL3, DGKI, RIDA, MGMT, EEA1, LOXL2, GLMN, IMPACT, PSME1, MEGF9, ATG9A,
IGFBP5, TNRC6A, APOOL, SYNRG, INTS14, KRABD3, EIF1AD, ARID4A, RAB3C, CHDH, HS1BP3, C1orf87, SORCS2, CACNB3, UHRF2, CFAP119, ATP5MC2, LRRC23, TCP11, N4BP2, DCTN5, CCT6A2P, TBCCD1, SPATA2L, FAM135A,
ESR2, NDUFV2, GLUD2, ATP5PD, WASHC5, MIR4767, HOXA11-AS, SMIM15, COA7, PPP1R8, MRPS18C, VMP1, LINC00588, DRD1, ANKHD1-EIF4EBP3, ZSCAN12, SMC1B, PAXBP1-AS1, SSU72, SAP30, RANGAP1, TBC1D17, PACRGL, RAB25, TMTC4,
MRPL57, FOXRED1, SOX8, DRC11, CALCOCO2, XRCC2, SLC30A7, ZNF304, BRAF, SCO1, KRT8, SMIM10, SNORD15A, AKAP9, TMEM132C, POMZP3, DNAJC10, SPATC1L, CEP19, ZFP28, ATF1, ZDHHC7, LINC00652, UBE2Z, NDUFA11,
SEC14L4, ABHD17B, CENATAC, ARPIN-AP3S2, TMEM98, SPEN-AS1, DTX3L, RPL39L, RRM2B, RPP30, JCAD, D2HGDH, GUCD1, SETD7, CLIP4, CCDC117, APPL1, AP3B2, TRIM37, ZNF511, TOMM20L, DDX5, RFT1, PARN, PLBD1,
RNPC3, CDK2, GRHL1, NDUFS3, GATB, CARTPT, CTDSPL2, EFCAB13, MYL12A, ATP13A2, MMD2, MIR3613, M6PR, SUSD6, DNAJA1, KLHL25, PGBD4, RIC3, RPS6, BLM, AGA, MRPL1, BIN3, NRXN1, TTI2,
OCA2, CFAP206, RFFL, HERC5, CELSR3, SDHAF2, FST, TADA2B, DGKE, FSAF1, CFAP44, OSGEPL1, C1orf220, TMEM150C, PSMA5, SNPH, MIA3, NDUFS5, TCF25, TBX6, RPUSD1, SDC3, TGFB3, HP1BP3, FUNDC2,
KCTD7, REM1, RTRAF, NAPEPLD, PCDHAC1, PATL2, HAGHL, MOSPD2, TMC5, RPRD1A, EMC2, SLC25A30, LINC00115, IFNLR1, SLC35E2A, WDHD1, GPATCH11, NAF1, NTAQ1, PDCD6IP, WBP11, SETDB2, PTCD1, SNORA50C, FNIP1,
PHETA1, SLC9A8, FAM3C, ABHD12B, MINDY4, TPR, APOB, ASB8, LOC100294362, MAP4K3, HCCS, NEMF, C1GALT1C1, SERP2, ERH, ZNF710, MIR4751, GNB1, YTHDF1, LIMD2, LRRK2, DUSP1, DSCAM, REXO4, MRPS35,
SLFN5, LINC02716, LINC02872, TMEFF2, PRRT2, AKT1S1, GPR101, TDRD12, RAD9A, CDKN2D, TMEM67, MEIOB, MIEF1, PSTPIP2, RIF1, PHOSPHO2-KLHL23, SMARCA1, IFT25, H6PD, HOXA4, INO80, LVRN, GOLIM4, TAF15, AP5Z1,
ZNHIT3, WWC2-AS2, IRX6, LOC100268168, INO80E, HCFC2, STX7, PDE4A, ENSA, SETD3, BLCAP, CFAP36, DNA2, UQCC1, UBE2D3, GPATCH2, ALKAL1, TMEM143, MARCHF3, SYT5, TUBGCP5, LOC100506469, SLC35E2B, SLC25A12, LOC81691,
MIR31HG, EIF4H, MEGF10, C3orf80, LETMD1, GOLGA1, PCSK1N, MMUT, ZNF664-RFLNA, SV2B, AMER1, GHDC, ROCK2, SQOR, ZNF214, TRAM2, RUSF1, RPE, ABCC6P2, PRKACB, HES2, DNLZ, PGAM5, CFAP43, FLJ16779,
ARFIP2, GDPD5, PPFIBP1, LEPROT, ATOSB, MAP1LC3B, SCML2, PCDHGB1, GBE1, GAB3, RASGRF1, COX17, DKK1, STOX1, TNFSF13, ASPHD2, COBLL1, CMTM8, WDSUB1, UBE3A, GFOD2, ZNF449, CNTFR, PPM1H, POC5,
LIMD1, CLPSL2, RNF113A, BCDIN3D, XYLB, CENPH, WBP2, PKP1, ITSN1, RB1, SIVA1, HSPA6, RABGGTA, TMEM127, PSMA6, HIRIP3, FCF1, RNMT, ZNF839, RBM7, USF3, IDH3B, UFD1, ZSWIM2, MRPS27,
ZCCHC9, C7orf25, PEX1, NME7, PTRHD1, SELENOS, NUDT4B, ZNF800, WDR41, MIR551A, RBM38, MZT2B, LRP1, SCD5, COL1A2, ST7-OT4, DHCR7, ZNF43, PIKFYVE, WNK3, SARM1, SPCS3, CLTCL1, RCHY1, PLA2G4D,
PNMT, GXYLT2, CD300A, THRB, CYP2W1, KIF18B, DDX11, ORMDL1, ST8SIA6, LINC00240, SLCO4A1, TMEM171, FBXW2, PPARGC1A, METRN, CHCHD6, PLCB1, ZNF721, RUVBL1, NIPBL, PALB2, ABCD3, ERI3, TBK1, SNAPIN,
COL21A1, ATP12A, HELZ2, ARPIN, LOC646862, ALK, ZSCAN21, DEMA1, SLC71A1, PHF7, NELFB, KPTN, ZDHHC13, TRIM45, HSD11B2, ZER1, FOS, SGO2, HMBOX1, UROS, NEUROG2, C21orf58, AP3M2, RASGRP1, SERINC5,
PLCG2, CHD9, TIGD4, MYL9, LAMC1, MEA1, REEP3, HTRA4, AIFM2, ILK, FGFR4, ZNF574, CCPG1, FIG4, KCNJ6, AARSD1, SNX29, MIR487B, NDUFA2, NCK2, PEX39, ALDH1L2, IL12A, NGF, RNF185,
CDR2, GPX8, SLC7A4, RBM11, PCIF1, LOC100379224, PGM2L1, ZC2HC1A, H2AC15, RNF20, COMMD2, SLC9A3-OT1, PPIL4, MAGI3, LOC728613, TUBGCP3, RBM22, NPHP3-ACAD11, PGCKA1, ZFR, SSBP2, ATG2B, FXR2, UTP18, LINC02908,
MIR4470, PUS1, MAN1A2, COP1, DHRS4, ANKRD11, CC2D2A, CA3, VEZT, ANKLE2, CDKN2AIP, LASP1, GABRA2, KPNA3, UTP3, KL, DOCK4, ZMIZ1, CREB3L4, ZNF576, KIRREL2, ATP6AP2, PPP1R14B, RLIG1, ZNF222,
HSD3B7, OAZ2, ZNF460, NPY4R, WDR45, TTLL7, ZNF165, COA8, CCKBR, FFAR2, TEN1, CELF5, TDRD7, VAV3, FOXN3, TECR, LAMTOR3, PRORP, MED29, LYSMD3, GANC, GPR27, CAPRIN2, EIF3K, VPS37C,
TCTN1, LOC389033, PCP4L1, FAM234A, IST1, ODAD1, KCTD21, SLC12A3, PLAU, ZNF138, CABCOCO1, LINC00526, PRMT7, LIAS, CHN1, DCAF12, SNHG5, FOXA1, ANLN, PTPRN2, GDF6, MCM2, RBM43, TFIP11, ARHGEF7,
CIBAR1-DT, ABL1, LOC100130093, LEPROTL1, TFAM, SLK, PFN2, PLAGL2, WDR27, ZNF235, ANKRD49, SNRPE, RWDD4, ACBD4, CLVS2, TMEM232, CCT7, DSCR9, FAM13A, KIAA0319L, PRSS46P, VPS13B, ZNF610, RASSF8, SV2C,
PRXL2A, MYL6B, ARAP2, SLC10A3, MYOF, GEMIN4, PHF6, PVR, LOC100134868, LRRC40, PSD2, ENTPD5, SNHG28, FUT2, DKK2, ZFP41, EXOC3, GAS2L1, SGTB, M1AP, PYROXD1, MKKS, NKAIN3, XKR7, BTF3L4,
TMEM184B, LOC400685, DTYMK, RAPGEF5, NAA30, BCKDHA, NOP2, SOD3, SLC46A1, SPTY2D1, VPS18, SBF2, ZNF322, CELF6, BSN-DT, EPN1, PTGFRN, TOX4, BABAM2, G6PD, C11orf58, UACA, CCDC137, FBXO27, ERCC2,
GALNT10, CAND1, LOC400940, KRT222, MANBA, FERMT2, SMG7-AS1, MIR1258, JPH3, WIPF2, SNCB, CENPQ, SPIRE1, RPS7, ZNF385D, ERBB2, ZNF571, ANK1, ZNF747, SP6, NUP98, FBXL3, SCG5, FAM124A, ZFAND3,
PPP4R3A, PAQR9, ST8SIA2, UEVLD, MRPL49, LOC642852, CLYBL, UQCR10, GNPTAB, PAG1, DUOXA2, PTGES3, ZNF234, BBS2, GALNT5, MCF2L, CALHM2, CARM1, MLLT11, STRN4, STT3B, CPSF3, RTKN2, PLCXD3, MTMR7,
ZNF436-AS1, MCRS1, ZDHHC21, ZNF343, PRMT1, UFC1, MAP7D2, CHD8, TAF13, ZNF503-AS2, TMEM132D, LOC389705, RETSAT, CENPO, BHLHE23, ZNF302, DIP2B, PRKN, CABP1, TXNDC11, MIR611, ZPBP, VMA12, NIT2, VPS35,
SLC29A3, NHP2, RLF, CPVL, RCBTB1, DCTN6, TMEM169, SNX7, AFAP1L1, AK1, TBC1D9, ZNF182, LCMT1, ZNF74, INTS11, RNASEH2B, B3GNT1, TMED4, SLC34A2, DIRAS1, ZFAND1, SREK1, RDX, TRIM2, RAB11FIP4,
ENAH, GJC1, LDLRAD1, PRTFDC1, QPCT, FADS6, THUMPD3, SRR, NIPAL2, C11orf24, SENP1, CDA, RAB1A, USP7, C15orf61, CSNK1G1, TRIM52, ANKRD28, FAM86C2P, POLE, ZNF696, PTCHD4, ZNF444, OAZ3, USP38,
DCAKD, CYTL1, CSKMT, MGAT1, OPRL1, TPST1, OAT, LOC441242, PSMC4, NDUFA13, DNAI2, UFM1, GOLT1A, ARL14EP, NMU, FBXO10, ARPC1B, STXBP6, CHLSN, FATE1, SDR16C5, PLEKHA1, GGCX, DLGAP5, SUGP1,
CERK, TBC1D15, DIRC3, ST8SIA5, PLPPR4, ARMC6, TMEM106B, IRF7, GBA1LP, SACS, CASC2, OSBP2, LOC100288069, CHCHD1, MIR423, ANXA5, CREBL2, CARD8-AS1, PTAR1, SLC38A12, GMNC, FOXK2, SNORD50B, CCNF, NDUFAF2,
MGC2889, LIPG, TBPL2, CFAP410, COG3, FAM24B, DHX35, PPP2R5C, TIMM44, GCC2, NAXD, CENPE, SPMIP5, VAV2, UPK3A, ZBTB34, SGO1, POLR3F, PPME1, WDR72, NDUFAF1, GNPDA1, KDELR2, ACTR3, UAP1,
EAF2, ILDR2, CES3, JMJD7-PLA2G4B, LRP11, TPM2, KATNAL2, NMNAT1, MOB3C, DDX21, CCDC134, HEATR5B, IRGQ, NUDT3, MOCS3, VPS50, INO80B-WBP1, F2R, NRROS, SUPT3H, MCEE, MIR4634, RAD1, NFYA, NAALAD2,
PARP1, CLIP1, LDLRAD3, IGLL1, LARP1B, AGFG2, LPP, COX15, KY, HNRNPK, TYK2, METTL2A, POP7, PAN3-AS1, SNX17, KSR2, G3BP1, LRRC8C-DT, NPRL2, PDCD2L, ODAD2, ABCB10, TOP1P2, NALF1, CTCFL,
TPSG1, CMPK2, DOK7, EPHA8, CCDC77, TMEM176A, GABPB1, METTL9, HAX1, COMT, MSMO1, MSRB2, ADAMTS14, ANKRD20A5P, DNAAF9, CALCB, USP27X, AP1M2, FAM13B, PKN2, MIR219A2, PDE3A, SLFN13, F13A1, KCNT2,
SENP3-EIF4A1, RNF217-AS1, ENKD1, PATL1, STK32A, ITGAV, ADGRL4, CBLC, MIR2682, TMEM219, TIMMDC1, FAM228A, DCLK1, SHQ1, RPS25, HTR1B, EXO5, RASA4CP, TEP1, TNFSF12, ELAVL1, USP31, PCMTD2, SLITRK5, GTF2B,
BBS4, METTL14, FIGNL1, ZNF286B, DOK1, KIF19, ALOX12, ZNF815P, CMKLR1, SELENOO, PIP5KL1, ARHGAP24, NMUR1, AIDA, MCMDC2, LAD1, TMEM234, BTBD1, SLC35A5, WDR3, NPC2, CCDC61, MRPL37, PNRC2, SLC9A7,
SPATA7, TMEM229B, GUSBP1, LOC728819, CDKL5, ADGRG2, CD276, MIR3184, C3orf38, CD2BP2, FKBP10, HNRNPA2B1, EXOSC9, ENDOV, GADL1, RBMX2, DCAF1, ELOVL3, SPDL1, SMO, KLHL34, KRT7, LCORL, ACTB, CD274,
SCAF11, CDKN2B, SETD5, LAMB2, NATD1, FLJ30679, SLC16A2, MIR210, TUBG1, ILKAP, CEP76, NBR1, LSM1, MELK, PLXNA4, TSLIG2, KIF13B, KCNH6, ARFGEF1, CNTN5, SPPL2B, ZNF426, NINL, CWC22, PDE7A,
LYSMD2, ZCCHC18, LOC399815, MAPK6, SUSD1, RAD21L1, ACOT8, THEM6, KCNK3, PIGB, RRN3, THBD, RIOK1, PEX5L, CDHR1, ZNF785, RBPJL, KLHL36, KCNN2, TMEM250, BTN3A1, ZNF670-ZNF695, BRIP1, IRAK1, LOC100270746,
MPDU1, RTF1, MYH16, MED23, OGG1, ENO4, WNK4, RERE, DARS2, AP4E1, SLC25A32, PRTG, PCLO, CCDC59, CNTD1, GMEB1, EMBP1, RNGTT, PSMD5, CHGA, SH3YL1, SFT2D2, TSR2, RILPL2, TTC14,
ROMO1, RIOX2, PUS7L, ALKBH6, MELTF-AS1, STRN, PDP2, GLOD4, EPHA5, UBAP2L, TEKT3, HSCB, CTSF, DAP, CYRIA, RPF2, MIR193A, MBD4, BAG1, CHEK2, MOXD1, BATF3, BORCS7, UBN2, LHFPL2,
MRPS31, RBM12B, CALU, SPAG17, NELFA, ARID3B, KAT7, AVPI1, DPM1, CHMP2B, FAM66B, TEN1-CDK3, PNMA3, SEC31B, KCNJ2, GOLGA5, POLA1, HS3ST2, NOA1, FKBP7, CTSL, SP2, SLC7A6, NXT1, ASPH,
BCKDK, RECQL5, IPPK, KCNQ1OT1, MORN1, RHOQ, C11orf65, CFAP65, CABP2, ATF7IP, ABTB1, MRRF, METTL27, THNSL1, TRANK1, CERS5, ARL2BP, SNORA14B, PDE9A, WFIKKN1, NEO1, B4GALNT3, SPMIP4, ANKRD31, SLC16A13,
GABPB1-IT1, FBXO5, RNH1, ISL2, CHMP1A, EMB, WNT4, SMAD4, MANEAL, FBXO38, PPP3CC, PTGIS, BPHL, DNAI4, TMEM175, SH3PXD2A, RSPO4, PKMYT1, SYT9, TIGD6, PPP5C, ANKRD44, CELF4, POLR2F, ZNF514,
UFSP2, CBX6, CIP2A, NCS1, RPA2, EIF2AK2, GFM2, FAABTP, ASF1B, DMAC2L, KCNJ8, KAZN, SLC30A3, BCAN, ZNF831, MRFAP1, UBFD1, MRPL22, IFIT1, HPGD, TAF9, UBXN7, CLCN4, PTPN23, CDK10,
SLC25A46, INKA1, CIB1, LRRC57, AREL1, CAGE1, EEF2KMT, BAZ1B, HDDC2, U2AF1L4, SNRK, RBFOX2, EIF3H, CCT8, TNNI3, ABAT, TENT2, ZNF433, TRAPPC11, TOP2A, ZDHHC17, TNFRSF11A, LY75, IL13RA1, TNC,
ATE1, ARID4B, CRYGN, C14orf132, PPP3CB, NDUFB4, PRDM15, CFAP58, MIR933, PADI2, ADAT3, LRTOMT, RBPJ, CR2, CIT, CDC27, SPECC1, MATN3, NPAS4, BANP, C6orf52, COMMD10, ZNF385A, TRAF2, FA2H,
C4orf36, WASHC4, DYNLT3, NEURL1, HARS2, ATG5, AQP3, SH2B3, CNTROB, LOC730102, UBE2J1, YIPF3, PRR14, TMBIM1, MORC1, ZNF260, SLF1, SHISA8, LOC100506083, CHEK2P2, MCCC2, MIR4497, PARL, CHGB, NEBL,
SGSH, AXDND1, CFL1P1, DTWD2, MAP1LC3B2, ZNF440, XRCC3, ZBTB1, SDR39U1, MAEL, PSKH2, MTERF1, ABTB2, PPM1G, C9orf43, SLC38A9, STYK1, SNORA57, LOC100507462, TMEM243, PHF14, SAP18, SH3RF2, CFAP74, MIR27A,
MITD1, SWI5, ACTR10, POLA2, PSMG1, USP9X, NUSAP1, CKS2, POMC, AMDHD1, MIR4515, PRKCB, WDFY3, SCN4B, METTL16, RAVER1, FAM47E-STBD1, AMZ2P1, EDC4, UBR1, OLA1, RPL28, ZDHHC1, SERINC1, PLSCR4,
RHOB, ZNF829, TBCB, SETX, GJA5, KRR1, SNRPD1, ZNF706, AP4B1, ACAD11, NVL, ALKAL2, OGFOD3, FREM3, RGS7BP, LTBP1, SLC29A1, SEPSECS, SLC22A15, SPATA33, PFDN1, SPEF2, UNC80, HDAC1, TWIST1,
SNORA24, PDGFC, GSTM4, NKX2-6, FAM20A, BROX, PRMT3, MORN2, GABBR2, DYNC1I1, KATNB1, SYNJ2BP, LMCD1, PHLDA2, NUB1, RGS11, SORCS3, UQCR11, KIF17, POLDIP3, MTA3, DPYSL2, ZNF783, SEC23A, ABHD2,
MRPL15, HERC1, COX7A2L, POLR3H, TBXA2R, ACAD9, TMED9, PSMD10, SOS2, DPP7, ZFPM2, ALS2, GFPT1, DNAJC5, PRXL2B, PKNOX1, TTC32, KCNH1, CTU1, DMAC2, HMGCL, NUCLEOLIN, CIMIP1, MRPL2, PTRH2,
WASHC2A, ENTR1, CENPW, SDHD, MPST, SSC4D, ZNF37BP, WNK2, TRMT10B, LOC100192426, L3HYPDH, LOC645513, RELL1, GRM6, CDC42SE2, BUB1, BGN, CCDC14, GLB1L2, TIGD3, FAHD1, TYW5, PFN1, TTC31, CCSER2,
CA9, RAB6C, ZMPSTE24, LHX3, TIRAP, ZNF493, DAZAP2, ZNF615, MERTK, PCDHB1, PRDM4, VDR, SLC9B1, HOXB1, MYCL, DCLRE1B, SLC3A2, VAC14, CYP2J2, BMPR2, PEX3, ZNF618, TRAPPC4, NUP62, B9D1,
IP6K1, PAX8, ZNF229, CCDC102A, OXLD1, LOC100289361, MAPKAP1, ATL2, LPAR5, ZNF674, PQBP1, ZFP69, SF3B5, MAN1C1, DCPH1, ATP8B5P, RCAN1, WDR55, ZFPL1, FAM120A, LGALS3, WASF3, GLB1L, FBXO31, MIR503,
IMPDH1, STK16, SPTSSA, TRIQK, PITPNB, RANBP9, MISO1, DCAF17, AP5S1, MAX, OSCP1, ZSCAN22, TAB1, STRIP2, CES1P1, CBLB, LOC728323, SLC4A1AP, SOX5, ACAD8, MARF1, MTRF1L, USP4, DUOX1, LGALSL,
INTS13, TRMT10C, SPP1, MTMR4, KDM4D, SLC19A1, SHOC2, GOLGA8B, CYB5R3, PACSIN1, FAM86B1, LOC284798, MIR34B, SPTBN1, CACNA1D, AKR7A2, RAB11FIP2, CEP57L1, IL13, GSDMD, FAM86C1P, ZZZ3, TNP2, CEP97, YRDC,
NDUFA12, JPH1, DUSP26, GALNT13, NRF1, NKAIN2, FSIP2, RARB, CIMIP2C, XPO6, TACC3, ZNF23, CYP11A1, SLC22A4, PGM5P2, MIR2116, DIAPH3, ARHGEF17, SNX5, RRP7A, CEMIP, GTF2E2, WDR70, COPS2, CCDC90B,
SNRNP40, ZBTB6, PROCA1, MAP3K20, MIR92B, IGF1R, MAVS, P3H1, MPI, CD9, SNRPB2, GRAMD1B, EEFSEC, DNAJC19, ZNG1C, TNFRSF10A, NODAL, ZNF837, GNL3, MOAP1, TFPI2, TMOD2, RNF139, WDR20, TRPA1,
GCOM1, DDX59, FLCN, HNRNPA1, ANKRD26, BOLL, PIAS2, GGACT, HADHB, RMND5B, MOB3A, HSD52, IGSF9, IDS, CYP4X1, WDR17, TMC7, MRPS7, CDC42BPB, ACO1, EHD4, HDAC3, PRMT9, ERBB3, ARFRP1,
HYI, WAPL, C1orf174, PSMD2, PRKAR2B, PRMT2, ANKZF1, RPL41, CDK13, SASH1, DHODH, ZNF677, ZNF763, KCTD12, ZNF740, RTL4, FAM216A, MPRIP, SEPTIN7P2, CYTH1, ANXA4, FAN1, CEBPZ, H2BC8, TTC7A,
TXNRD2, MIR153-1, TMEM183A, TTF2, TRMT1L, KIF13A, LOC391322, TOPBP1, NFE2, WHRN, DTWD1, SLC19A3, CEP55, FAM53A, CIAO2B, PPP2R3B, OTULIN, HTT-AS, GNB4, TMEM114, CCDC169-SOHLH2, RIMKLA, IRAK2, CAPZB, SIDT2,
PLPBP, ATG10, MMAB, MIRLET7I, CBR4, TBC1D3P5, COQ10B, FCHO1, TRMT112, HAUS8, SFXN4, NOSIP, ATG4C, GPR153, ZNF501, ZNF221, PEBP1, TCTA, PTBP3, MIR3621, CTXN2, SEPTIN3, ME2, MFAP3, SLC4A3,
RALGAPA2, KCNS1, STXBP5L, SLC25A14, UBB, KATNA1, DUOX2, IPO7, PAM, ABRACL, SYNDIG1L, ZC3HAV1L, KIF22, GASK1A, GDAP1L1, OSGEP, DCST2, EIF4E2, TMED7-TICAM2, UBLCP1, TMEM255B, MYLK-AS1, RIC8B, VEGFC, NPDC1,
SUGT1, TANGO6, TMEM139, ZNF225, PLIN3, PEAR1, MTERF2, WT1, RASSF5, IZUMO1, FN3K, ZNF473CR, HES5, POM121C, RDM1, KIAA0930, TBC1D2, OSER1, DPP3, NDUFB3, HYCC2, NDFIP1, SPRYD7, SSBP1, MIR4323,
SCAMP3, SNHG1, POLR1A, RPL23AP7, TMEM62, C22orf23, MAFG, HIGD2A, CNOT1, HTR1A, MFSD2B, RIGI, GABRG3, ORC3, DDOST, PPA2, RSPH1, MT2A, UNC5A, KCNS2, ZNF559-ZNF177, KCNK15, EFTUD2, PCNP, GRPEL2,
SLC26A10P, GOLGB1, LKAAEAR1, NUDT11, CUTC, EPC1, PIP4P2, CEP83, DUS4L, PATJ, MRPL45, NPY2R, MAPK8IP2, ARHGEF4, FBXO11, MECR, CYB5R2, NDUFA9, INVS, ACTR5, NKX3-1, ZNF639, KIF3B, EDRF1, ATRN,
KPNB1, GUSBP2, SLC38A6, FBXW4, RNF170, HSP90B1, ABHD14A-ACY1, ATP7B, CALR3, P2RY6, FARS2, PLEKHA2, VGLL2, DNAAF8, PLEKHH2, HACL1, ZFYVE1, SART1, AMOT, SHISA2, DESI1, RARS2, CCDC175, ANPEP, TYMSOS,
ELMOD3, MMAA, ZNF585A, IKZF3, TTC28, NUTF2, MAGEL2, SVIP, CPLX3, DTL, SNRNP27, TAF5L, MIR762, FOXG1, IGFBP7, RAET1G, EDEM2, SPRED1, BMP8A, ZNF701, GALNT17, PRCC, BCCIP, CHST2, SRD5A2,
LIN7B, CYB5D2, CLMN, CIDEA, C1QTNF6, SLC30A10, GTF3C5, SLC30A2, NPB, TASP1, SEPTIN9, PPT1, SOX11, TRIM62, CTSD, THSD1P1, PPP1R3D, METAP2, EARS2, AFDN-DT, TMEM258, MCPH1, STX18, ZC3H12C, MIR324,
ROPN1L, PEX11B, PSMB3, ESRP1, ICE2, TNFRSF11B, ARHGAP33, KCTD3, FAAH, FAM234B, MDH1, AKR1A1, DUSP18, SLMO2-ATP5E, NSUN6, ERICH6B, ELK3, PID1, MANEA, ZNF57, SHISAL2A, RAB11B, ZNF586, MCIDAS, PRSS22,
PJA2, SLC39A9, KBTBD4, SIX6, CLPTM1L, MET, HNRNPUL2-BSCL2, ACTN3, BLOC1S6, AP1M1, CCDC13, PMS2P5, CCDC171, PAF1, SLC26A6, SLC18B1, ZPR1, PCTP, ARL4C, CCNDBP1, NUDT16, SPEG, CNTLN, PSMD14, APOBEC3C,
TRAP1, RALA, NACAD, FEN1, BEND6, ZDHHC8BP, IFI6, GHITM, BHLHA15, STRA13, CMYA5, LRRC10B, ARID2, DSG2, COLCA1, SFXN2, LRRC8C, LGMN, PRH1-PRR4, PFKFB4, ZDHHC18, CFAP20DC, SLAIN2, METTL26, RPL22L1,
WDR25, PXK, SCARB2, EXOC2, GMEB2, SST, CH25H, ZNF250, EME1, IRAG1-AS1, TSC22D3, WTAP, POM121L2, ZCCHC7, STX10, USP8, TTLL13, F2, SLC27A4, LXN, MED22, DNMBP, CAPZA1, LPAR3, ATAD1,
RBM42, TPRKB, TSPAN9, STARD9, TMTC3, ECD, FNDC1, MTNR1B, DCTN4, C1orf50, TNRC6B, EDN1, MIR4656, FAM171B, NEK2, MKRN2, MIR939, FBXO39, RPL27, SNAPC3, CWF19L2, GPR139, GABRQ, TBCC, RIMOC1,
SNORD60, ZMAT1, STT3A, IDE, RANBP6, TRPC7, ZNF345, TSG101, SESN3, CAB39L, ISCA1, TACR3, USP43, ABCC1, TKFC, ELMOD1, GKAP1, GRPEL1, CFL2, FANCE, SRM, SCRT2, SLC52A1, ZNF582, SCAMP2,
NXF1, KLHDC2, STK17B, TM6SF2, MACROD2, DNAJA4, PPP6R3, MIR4266, KATNIP, FLVCR1, TIMELESS, RNF115, HSPA12B, NDUFB9, GDPD2, MCTP1, NT5C2, RRP9, RAB27B, COG7, RRAGD, CKAP4, SMPD1, CPD, ALX3,
DGUOK, GABRE, GOSR2, PCDHA6, FANCI, MARCHF10, TUBE1, C8orf76, CTBS, KIAA0586, ANKRD35, ZNF782, C1RL-AS1, RNF216, TRPC4, SETD9, TRMT6, ATP2C2, ZNF8, THAP7, DGKG, ATP1B3, BEND3, CCDC169, RASA4,
RRAD, ZNF211, MPND, PISD, RBM33, TMEM41A, OFD1, CALCA, PHAF1, USO1, KCNB2, ZNF524, AAMP, CALB2, IDH3G, ATR, RETREG1, PIGM, UTP6, MROH8, MAPRE3, STEAP1B, CBFB, UBTD1, FDXACB1,
GABPA, YEATS4, TMPPE, NUDT15, DMAP1, CAT, ERGIC2, ASB13, PLCL1, STXBP3, VSTM2A, LTBP3, MARK1, CCDC163, CPEB4, SFMBT1, ATF2, SPAST, TIMM23, CYP26A1, MAP3K5, MIB1, ZBTB5, PKIB, PRDM14,
ZMAT3, TSPAN2, STOM, SIX2, HIP1R, CD82, GNS, CFAP90, SLC35F3, ACSL1, MLPH, GNGT2, SAMD4B, MIR203B, SNX4, CNTNAP5, RHOF, ZRSR2, KLHL8, SHANK3, KIFC2, ADPGK, HCG11, OTOP1, PHKB,
C6orf120, FRMD3, FRG1BP, NRGN, GLRX3, NTSR1, CFAP144, LOC283922, MED13L, MRPS11, GGH, LEP, SGF29, WSCD1, ATP6V0D1, ACVR1C, TATDN3, MYH7B, MIR4665, TMEM214, MIPOL1, TRPV4, KLK7, BTBD10, GSC2,
PREX2, PLEKHH1, LRBA, HOXD8, CREG2, SLC6A17, WFDC2, TEKTIP1, CORO2A, DDX18, SMOC2, SMTN, H2BC14, SLC16A12, OGFOD1, ST6GALNAC2, GOLGA2, ANKRD33, SNORD115-44, ZFP30, HIPK3, MTIF2, KCNMB4, NGLY1, FIGN,
YAP1, TENT4B, LOC100288846, NIPSNAP3B, TRAPPC8, SCG3, NHLRC1, ZNF484, C20orf204, PSAT1, VSIR, FTSJ1, ERC1, PLAG1, LOC643201, NDUFC2-KCTD14, ZNF684, ADGRV1, ZNF396, ULK3, LRRC34, MINDY2, TMEM60, ATP6AP1, NOG,
PLOD3, EEIG2, PPID, NUDT2, FZD10, TLR5, NUP107, MPHOSPH6, ACTR6, GEMIN2, EIF1, ZDHHC8, ANKS3, ST3GAL1, FBXO45, MGC72080, FYRD1, COA6, UTP4, CMC2, SLFN12, CLPX, GPR26, PTRH1, DIS3L2,
RFX6, LSM14B, ANK2, AGPS, BKGD, CLOCK, SLC25A44, NPFFR1, HACD4, ZNF34, COL25A1, PRRG1, GAK, TMEM9B, DPEP3, COXFA4L2, PCDHA8, ITPR2, DENND1A, GUCY1B1, TRNAU1AP, ZKSCAN3, P2RY2, SAMD10, CROT,
RASGRF2, COX5B, EXOC8, SGMS2, RRM1, SCN8A, ZNF14, RANBP10, CCS, FKBP5, MIR4707, CEP104, ZNF611, GBX2, SLC44A3, CNOT9, MED18, PDCD10, FAM50B, INSYN1, GMPR, SHE, FLVCR2, RBKS, LNPK,
SNORD115-13, LOC148413, UBE2K, KIAA1143, THAP12, CD164, SLC25A4, ZFYVE21, IFT81, PAOX, POLR2J4, VIPR2, ZNF142, USP10, CACNA2D2, RPLP0, ZNF490, RPL30, LOC439994, NEK9, SOWAHD, SHOX2, FAM91A1, SVIL, LINC00466,
CDC40, RNF114, RSU1, RAD51AP2, IKZF2, GAB2, RMC1, CALM3, RNASEK, ELMOD2, CCDC66, KIAA1958, COLGALT1, SNORA13, PREPL, CLN8, HAUS2, PCGF5, CGNL1, GLRA3, TEX2, GDF7, BOD1L1, PER2, ADAMTSL4,
MIR155HG, PROSER2, ZNF81, MFSD2A, PDZD8, ERCC5, UBA6, BRWD1, PCDHA4, AMIGO2, CYBA, SNORA63, ARHGAP10, HBM, LOC257396, ZNF91, TMEM42, CKLF-CMTM1, MIR4648, HCN1, GPX1, ZFAND4, CNPY4, PCBD2, DHRS12,
MRPL38, ACE, IRF9, FUBP1, VAMP1, SUMO1, WDPCP, MIR1470, TMEM50A, GPAM, NADK2, ZNF471, KLHL12, E2F7, SLC20A2, RHOG, ELOVL7, LSM3, CDCA5, GOT1, RADX, CNIH1, GJA4, NAA40, MOCS2,
DLL3, MSL3B, RANBP17, SHOX, KCNH2, ZNF324B, FKTN, RGS16, SIK3, COPZ1, MIR4442, CCNL2, TPK1, NETO2, MIR3665, NSD2, BICD1, KRAS, SRCIN1, CYB5R1, FASTKD2, DOCK8, PALS2, LRRIQ3, CDX1,
PLEKHF2, NPHP4, GALNS, MYBBP1A, GPHRB, ERICH5, MAPK4, NANOS1, MAN2B2, CIAPIN1, TEKT1, BRCA1, DCUN1D5, RAB30, SH2B1, CPEB1, CDKL2, EFCAB7, UBXN8, FBXL13, MIR3124, CSNK2A1, CCDC9, MTNR1A, SLC7A10,
FHOD3, KLHL26, RAMAC, CNTNAP2, AATF, FAM66D, ZNF623, MTRF1, ODR4, ATP5MK, RBM34, ZNHIT1, ADD1, MIR639, NFKBIA, MAP2K7, MRPS28, PGGHG, SDE2, AHCTF1, NDUFB6, GPR12, MACROH2A1, PARD6B, FANCA,
ING3, CMC1, CPEB3, USE1, KANK2, SYDE2, SRSF11, ZNF682, SDF2L1, NPR3, DDX31, ZNF790, STAG3L4, KDM2A, TRIM35, MIR4321, LRRC41, DYNC2I2, LHFPL5, NAA50, SMAD9, NXN, VASH1, BAG5, DOCK1,
PTK7, PLRG1, COA4, CLIP3, AGPAT3, FOXI3, SLC49A3, PSAP, KMT5A, NUDT7, SLCO3A1, FBLN7, PRSS12, DERL1, PIGH, GIPC2, SACK1B, MGLL, RUSC2, UBP1, UBXN2B, NDUFV3, LYSMD1, EHHADH, RABL6,
B2M, MRPS24, SRCAP, PPIEL, KATNAL1, HLF, CHRNA4, ZNF442, KLHDC4, IFITM2, LOC729966, RNF214, LOC344967, CCNJL, LOC374443, MRPS15, VAMP7, SMARCA4, CTDSPL, ACP7, PLCXD2, ERGIC1, PTH2R, ELOVL2, AKAP13,
CCDC62, NDUFA10, TSN, SPTAN1, ADGB, FTO, PHOX2A, YAF2, ITFG1, STARD7, RAB5C, PIAS3, PRKACA, MARCHF5, MED8, ANKRD26P3, TSC22D1, ATP10D, SOAT1, CDC42SE1, GNAS-AS1, ARHGAP1, BLZF1, URB1, LAMC3,
FBXO3, CTHRC1, STAC, SYVN1, KCTD14, BMS1, NIPSNAP2, MNS1, LPAR1, POLR3D, ATXN7L1, MCUB, LOC392232, NECTIN1, LOC100129518, SPRING1, LAMTOR4, PRC1, AVEN, PALM2AKAP2, URGCP, SLC6A1, KIF4A, ATP2A3, RPS6KC1
